Disease: Gastric Reperfusion Injury
Species: Homo sapiens
Database: Rat Genome Database disease ontology annotations
Description: Adverse functional, metabolic, or structural changes in ischemic tissues resulting from the restoration of blood flow to the stomach, including swelling; hemorrhage; necrosis; and damage from free radicals.
Identifier: DOID:9002566
Synonyms: gastric ischemia/reperfusion injury; stomach ischemia/reperfusion injury
Parent terms: is a Reperfusion Injury; is a Gastric Ischemia
Evidence codes: ISO sequence orthology

Genes annotated directly (2):
- KIT (KIT proto-oncogene, receptor tyrosine kinase): ISO PMID:20040059
- KITLG (KIT ligand): ISO PMID:20040059
